Disease: congenital generalized lipodystrophy type 3
Species: Homo sapiens
Database: Alliance of Genome Resources disease annotations
Description: A congenital generalized lipodystrophy that has material basis in an autosomal recessive mutation of CAV1 on chromosome 7q31.2.
Identifier: DOID:0111137
Synonyms: Berardinelli-Seip Congenital Lipodystrophy, Type 3; BSCL3; CGL3
Parent terms: is a congenital generalized lipodystrophy
Evidence codes: IAGP association of genotype and phenotype

Associated genes (1):
- CAV1 (caveolin 1): implicated, IAGP
